Organism: Homo sapiens
Source: Enrichr library Rare Diseases AutoRIF ARCHS4 Predictions
Set type: genes associated with a disease
Resource: https://amp.pharm.mssm.edu/geneshot/

Genes (200):
MOB3C, CCL3, DUSP2, UNC93B1, METRNL, OASL, FPR3, TNFSF9, LGMN, ABTB2, RNF19B, LACTB, CCR5, PTPN1, EHD1, LILRB4, LILRB1, PKD2L1, PTGS2, KCNK13, CTSZ, MSC, SPHK1, EMILIN2, WI2-1896O14.1,
NFKB2, CTSD, RASL11A, VSIG4, GADD45B, MGAT1, CD163, SLC2A6, CXCL16, ZC3H12A, CMPK2, PSAP, CEBPB, TSPAN33, FTL, CCL2, TRAF1, ISG15, STX11, HELZ2, TOM1, SIGLEC9, ABCD1, DUSP5, TNFRSF1B,
FNIP2, C1QC, TNIP1, P2RX7, C3AR1, PIM3, SOCS1, LHFPL2, EPOP, SLAMF7, NINJ1, NFKB1, CCL3L3, IL10, CCL3L1, SLC43A3, RAB20, AMPD3, LILRB2, STAB1, FUCA1, KMO, CD14, CXCL3, CD84,
PLA2G7, PLD3, NFKBIE, HCK, TMEM51, BCL3, BCL2A1, IL10RA, CTSL, NIPAL4, CYP1B1, IL1B, SOCS3, CXCL2, PFKFB3, LAMP1, FCGRT, TPRA1, GPR84, IL6, CXCL8, STAT5A, CREG1, IL27, SIGLEC1,
PILRA, OSCAR, IL15RA, MAP2K3, CLCF1, SLC15A3, GPR137B, LGALS9, ADGRE2, IRF5, FLVCR2, TREM2, ACP5, CMKLR1, SLC26A11, RNASE1, ACP2, SLAMF1, C1QA, TLR2, TYMP, MS4A4A, CD83, HEXB, TYROBP,
SIRPA, CH507-9B2.1, CTSB, CDKN1A, GPR132, XXBAC-BPG116M5.17, COXFA4L3, TNFAIP8, PIK3AP1, SLC43A2, MMP19, CSF1R, IFNGR2, MMP9, FFAR3, TRIP10, FCAMR, NEURL3, USP12, NPL, FTH1, CCR1, IL1RN, SRC, ICAM1,
DRAM1, TMEM106A, SBNO2, KCNN4, PLEKHO2, IER3, TNFAIP2, PIK3R5, CD4, ARHGAP31, NPC2, IFIH1, GRN, IFIT3, NR1H3, SEMA6B, DHX58, CD274, GRAMD1A, RELB, SLC49A3, C5AR1, ACOD1, INSIG1, IRAK2,
CD40, SERPINB2, SPSB1, TNIP3, MAN2B1, GM2A, TNF, LILRB5, IFI30, FOLR2, ADORA2A, CD68, CCRL2, FCER1G, VAV1, TICAM1, SOD2, PLEKHO1, ADA2, SQOR, P2RY6, CAPG, RAB7B, CYP27B1, PLAUR

Gene set: Cystic medial necrosis of aorta
